Irf9 (interferon regulatory factor 9)
Mus musculus, ChIP-Atlas target genes

Method: ChIP-seq peaks within 1 kb of the transcription start site, averaged over public experiments; at most 1,000 genes are listed

Genes ranked by mean peak score (999):
Rtp4, Usp18, Ifi27, Oasl2, Xaf1, Trim12c, Ifit3b, Tor1aip1, Ifi206, Ifit3, Parp10, Irgm1, Trim30a, Iigp1c, Irf9, Bst2, Stat2, Shisa5, Zbp1, Gm12250, Oas1c, Oas1b, Adar, Ogfr, Ifi204,
Ifit1bl2, Ifit1, Trim34a, H2-T24, Slfn8, Tap1, Psmb9, Mrpl30, Mitd1, Oas3, Ifi213, Ddx60, Isg15, Irgm2, Ifi211, Ifi47, Ifitm3, Samd9l, Trim30d, Igtp, Gbp7, Uba7, Ifi203, Parp12, Cmtr1,
Cmpk2, Gvin1, Gvin2, Ascc3, Tgtp2, Mx2, Zc3hav1, Gbp3, Ifi208, Parp9, Dtx3l, Mndal, Trim5, Tent4a, Casp8, Oas2, Parp11, Phf11d, Asmt, Gm12185, Trim12a, H2-T10, Trim25, B2m, Nampt,
Lgals3bp, Oas1a, Ifi35, Ifih1, Irf7, Slfn9, H2-T22, Gm6034, Art3, Daxx, Elmod2, Cd274, Oas1g, Tor3a, Mx1, Nmi, Tmem140, Cox18, Gbp6, Tdrd7, Rsad2, Iigp1, Clec2d, Batf2, Gna13,
Tmem184b, Pnp, Apol9b, Ifi44, Trim21, Chmp4b, Sppl2a, Ankfy1, Apol9a, Eif2ak2, Ifi205, Fcgr4, Socs1, Pml, Trim56, Trim26, BC147527, Ccl12, Vps54, Ifi207, Tgtp1, Nsd3, Sp100, Ranbp2, Parp14,
Cd40, Ifi209, Tmem219, Lgals9, Tbc1d13, Atp10a, Il18bp, Gbp5, Dcp2, Xrn2, Tapbp, Gm5431, Dclre1c, Oasl1, Ncoa7, Fcf1, Arel1, Epsti1, Snx2, Ifi214, Lrrc51, Herc6, Zup1, Isg20, Cxcl10,
Trim30c, Dhx58, Gbp9, Or10aa1, Cd69, Nub1, Nt5c3, Zcwpw2, Azi2, Slfn5, Ubr4, Etv6, Ccdc6, F830016B08Rik, Ino80, Gm4841, Cutc, Cox15, Apod, Irf2, Gbp2, Samhd1, Rigi, Ifit1bl1, Tcirg1,
Phf11b, 4931414P19Rik, Psmb10, Dynlt2b, Utp3, Pdcd1, Mpeg1, Tnfsf10, Il18, Bco2, Phf11a, Meig1, P2ry14, Slc15a3, Helz2, Gbp4, Ppa1, Herc3, Serpina3g, Serpina3f, Psmb8, Rmdn3, Arid5a, Lims1, Klrk1,
9930111J21Rik2, Mmp13, Efhb, H2-L, H2-D1, Il6, Ppm1k, Tmem100, Fnbp4, Cenpe, C1qb, Milr1, Dusp28, Smim26, Csf1, 9930111J21Rik1, Arf4, Rnf139, Rbm43, Marchf5, Cpeb3, Ptk2, Pnp2, Mlkl, Kmo,
Xpo6, Rps29, Pigv, Tmem229b, Chmp5, Bag1, Lgals8, Calhm6, Or52b3, Actr2, Alpk1, Spata32, Arl6ip1, Bltp1, Slc2a6, Bbc3, Wdr25, Wars1, Sp110, D16Ertd472e, Casp4, Slc25a22, Parp4, Tmbim6, Tspo,
Pgap2, Gns, Cgas, Angpt1, Nono, Csk, Irf5, Armc8, Smim40, Tasor2, Plekha4, Il3ra, H2-Q4, Mef2c, Rbck1, Ube2l6, Lhx2, Lmo2, Fem1c, Vars1, D17H6S56E-5, Mill2, Mov10, Slc18a1, Atp6v1b2,
Mgat1, Ehd4, Ninj2, Srpra, Foxred1, Ccdc25, Ctss, Prkce, Treml6, Piwil4, Maml2, Wbp4, Elf1, Pgk1, Anxa2r1, Pcgf5, Treml2, Mtmr14, Zfp513, Washc4, Psma4, AY074887, H2-K1, N4bp1, Myd88,
Itm2b, Sp140, Nudt13, Cfap126, Tmem167b, Ubald2, Rasa4, Wrn, Timeless, Pi4k2a, Apobec1, Dek, Tbk1, Slc35e1, Apobec3, Usf1, Amn1, Aoah, Lsm6, Sfi1, Nectin4, Marchf1, Otud5, Zeb2, Acot7,
Cybb, Trafd1, Nod1, Psme1, Acaa1a, Wdfy4, Sap30, Mppe1, Syvn1, Fcgr1, Ppp2r1a, Lnpep, Timmdc1, Drap1, AI837181, Lcp2, Scarb2, Khdrbs1, H2-Q9, H2-Q7, Rad51ap1, H2-M3, Ferry3, Tle4, Fyco1,
Whamm, Spty2d1, Taf7, Atp1b3, A530064D06Rik, Gm7609, Trappc14, Tmem209, Snx10, Crybg1, Arsb, Ythdf1, Tbc1d1, Ncln, Btbd7, Cysltr1, Gbp8, Ccdc50, Il1rn, Casp1, Slc14a1, Dgkh, Resf1, Ociad1, Cdkn1a,
Ktn1, Sft2d2, Ube2v1, Sptlc2, Stxbp3, Ssmem1, A630001G21Rik, Sh2d3c, Csta2, Tlr3, Ccm2, Cfap58, Anxa1, Tuba3b, Rfc3, Supt4a, Insig1, Znhit1, Pgm1, Hsh2d, Ccnl2, Nfkbid, Sh3bp2, Esyt1, Rin3,
Rab3ip, Tmem192, Foxf1, Ifitm6, Ikzf5, Mcm10, Igsf8, Dbnl, Stat1, Xrn1, Hap1, Ccnt2, Sertad3, Tent5a, Samd4, Flt4, Pik3ip1, Tapbpl, Cds1, Plod3, Atm, Il18rap, Atxn7l1, Tbrg1, Psma5,
Fam227b, Dtwd1, Tnfaip8l3, Setdb2, Gm45935, Cab39l, Stra6l, Man1b1, Nox1, F3, Selenow, Vcpip1, Larp1, Unk, Itprid2, Tmem106a, Nme2, Abcb10, Tlr11, Shfl, Ccrl2, Gtpbp2, Mog, Or51r1, Isy1,
Upf2, Rassf1, Klk1b11, Arl8b, Msh3, Dhfr, Stx16, Lsg1, Wfdc17, Kif22, Prmt5, Hsdl2, Rnasel, Rfesd, Nol10, Nomo1, Tor1aip2, Arg1, Arpc2, Plek2, P2ry13, Tmem171, Pgghg, Bicral, Rbms2,
Csnk1a1, Brox, Naip5, Fam53c, Znfx1, Ltbp1, Lrp11, Ubn2, Tmem59, Tceanc2, Isoc1, Nat10, Ptpre, Ggps1, Arid4b, Rad21, Fcer1g, Nlrp1b, Bltp2, Cst3, Soat2, Asgr2, Bak1, Dynlt2a2, Dynlt2a3,
Cherp, Gbp10, Pdss1, Naip2, Glrp1, Tlr4, Picalm, Atg10, Dennd1b, Atp7a, Gmcl1, Nlrp3, Syf2, Ccdc86, Sav1, Ndufb1, Cpsf2, Acadsb, Pgam1, Ndel1, Pold3, Pik3r5, Vwa3b, Crem, Naip7,
Naip6, Kcnab1, Cp, Dnajc13, Trim14, Mzt2, Nfat5, H2ac25, Cnot4, Aig1, Sting1, B230307C23Rik, Frmd4a, Tubg1, Retreg3, Tut4, Plk2, Wdfy2, Clic5, Bard1, Nlgn2, Phf7, Bap1, Ccdc171, Atp13a1,
Bid, Anxa7, Cdkl4, Abhd11, Msantd2, Whr1, Ppp1cb, Gcnt2, Dxo, Apol6, Top3a, Smcr8, Alcam, Polr2e, Gad2, Chmp7, Enthd1, Taf4b, Ehmt1, Ermardl2, H2-Q8, H2-Q6, Prpf4, Cdc26, Fpr2,
Lrch1, Birc2, Abca3, Abca17, Med4, Atp6v0d1, Nolc1, Tap2, Rps20, Cd52, Eif5a, Erap1, Sec61a1, Utp15, Nemp1, Hk1, Ankra2, Zfp1, Ca13, Cyp27a1, Emp1, Mrpl49, Fau, Armcx6, Evl,
Tasl, Ppp6r1, Max, 9530068E07Rik, Immt, Hsp90aa1, Arhgap17, Tomm20, Tnfaip3, Mia2, Atp2c1, Pbx1, Sgk1, Mmp28, Tmod3, Txnip, Cdv3, Slamf7, Prkrip1, Khdc4, Mastl, Fcrlb, Lnpk, Arhgap11a, Chid1,
Wipi2, Tdp1, Efcab11, Surf6, Cds2, Csrp1, Tut7, Anks1, Cbx5, Casp12, Il27, Ccdc93, Wdr1, Hjurp, A730008H23Rik, Cisd2, Rusc1, Eif4a1, Vrk1, Dipk1a, Rpsa, Rgs18, Dmtn, Unc50, Rnf31,
Psme2, Elob, Coa5, Atg5, Zc2hc1a, BC003965, Kifc1, Serinc3, Tex2, Fam168a, Cyth1, Filip1l, Actg1, Ndufa10, Zc3h15, Fgd4, Wdr45b, Cbl, Tle1, Sbno2, Clec7a, Cyrib, Sde2, Gdpgp1, Cib1,
Ccl4, Szrd1, Mvp, Dedd, Casp2, Psap, Sectm1b, Orai1, Farsa, Slc7a5, Phc2, Mob4, Vwa5a, Pitpnb, Phb2, Emg1, Zfp455, Rhoj, Ppme1, C2cd3, Rab8a, Ms4a4c, Med28, Eng, Eif2s1,
Atp6v1d, Mapkapk5, Serf2, Itgb1bp1, Cpsf3, Slamf8, Ttc9c, Shtn1, Hnrnpul2, Spop, A130010J15Rik, Usp12, Mtch2, Tsga10, Sart3, Iscu, Asf1a, Zfp213, Leng8, Pdcd10, Anapc10, Abce1, Gpr155, Gnb4, Rnase6,
Txnl4a, Ssc5d, Naa12, Rps12, Ddx24, Mtres1, Rad23b, Psma3, Herc4, Dync1h1, Eif6, Ubc, Slc25a28, Furin, Trmt2a, Ranbp1, Eogt, Aftph, Tm9sf2, Bcl6, Hells, Spdye4b, Rbak, Nudt9, Ostc,
Donson, Hinfp, Ms4a6d, Rap2b, Tlr2, Nup133, Arid3b, Tmed5, Ccdc18, Ndrg3, Zfp90, Thap12, Rnf38, Birc5, Irf1, Smarca4, Pop7, Ndufv1, Mmaa, Nup58, Mrpl45, Tcte3, Cfh, Pgd, Copg1,
Upf1, Tbc1d23, Rock1, Katna1, Jun, Ssna1, Anapc2, Mex3b, Slc3a2, Actn4, Abcf3, Morc3, Stat3, Kmt2a, Mfsd8, Cish, 4930512M02Rik, Serp1, Lig4, Eif2a, Cfap263, Akr1b1, Mtarc2, Actr3, Rffl,
Ube2d2a, Snx3, Smc6, Med17, Gen1, Msr1, Hcls1, Grb2, Ehd1, Dclre1b, Crebl2, Ap4b1, P2ry12, Nup54, Acod1, Calm1, Gtf3c1, Katnip, Gtf2e2, Arf6, Btrc, Smad4, Slc25a12, Ciz1, Sh3gl1,
Rab29, Clec4d, Ep400, Pomp, Hnrnpa3, Clpx, Get4, Stau1, Haus6, Cct8, Synj1, Serac1, Gtf2h5, Capza2, Arrdc4, Ubash3b, Txndc11, Rapgef6, Gbp11, Ermard, Dennd4b, Ppp2ca, Glrx2, Tmem39a, Pes1,
Stx4a, Tank, Hspa4, Tcf7l2, Sugp2, Cmtm6, Armc6, Ly86, Uspl1, Tmf1, Srsf3, Nek5, Susd6, Mtch1, Birc6, Arhgdib, Rad18, Mcoln1, Ccl3, Srrm1, Parp6, Orc5, Calhm2, Aida, Rab21,
Slc33a1, Selenot, Gm4925, Arl1, Mrpl27, Eme1, Unc93b1, Sh3glb1, Cant1, Proser1, Nhlrc3, Ccdc97, Nup50, Lsm14a, Lmo1, AI467606, Metap1, Taco1, Rangap1, Gtf2a1, Gorasp2, Fn1, Nfya, Acad12, Rab10,
Nip7, Cog8, Prps1l3, Pomt1, Mipol1, Crk, Mrtfa, Htra2, Ube3c, Mief1, Xpo5, Polh, Cmc1, Ccar1, Wdr86, H3c3, Fmr1, Thumpd3, Ddit3, Ublcp1, Ccl9, Sprtn, Pitpna, Lrrc61, Exoc8,
Casp8ap2, Ing4, Eif4b, Akirin2, Sys1, Spata1, Spag9, Slc7a11, Nfatc2ip, Gng5, Erlin2, Map2k1, Med13, Prr14l, Ints11, Cptp, Tpt1, Thrap3, Slc45a4, Zdhhc12, Usp36, Ube2r2, Selenop, Cacybp, Atf2,
Heatr5b, Gpatch11, Wipf1, Gadd45g, Arhgap24, Rab35, Nme1, Crebrf, Arsi, Yme1l1, Skic2, Ranbp3, Nelfe, Exosc5, Clic4, Bckdha, Oser1, Gins4, Snx30, Manbal, Brd7, Rab6a, Ppp2r2d, Mapk1ip1, Hp1bp3,
Snx17, Rab14, Mt1, Eif2b4, Ergic2, Csf2rb, Tmbim4, Smndc1, Hfe, Zfp382, Wwox, Wdfy3, Vps26c, Map1lc3b, Ccdc126, Rfx5, Rap1b, Nsun6, Fam220a, Arl5b, Rab3gap2, Tfb2m, Vcf1, Mtnap1
